17664038-Table1
Homo sapiens, Harmonizome dataset GeneSigDB Published Gene Signatures

Study: PMID:17664038
Link: http://genesigdb.org/genesigdb/signaturedetail.jsp?signatureId=17664038-Table1
Set type: PubMedID
Association: gene-PubMedID associations by PubMedID of publication reporting gene signature
Measurement: association by data aggregation

Genes (18):
AREG ARHGDIA ARNT2 CAPNS1 CDH18 CRYBG1 CTNND2 ENO1 GTF2I IGFBP4 IGFBP5 PDZK1 PMAIP1 PMP22 SELENBP1 SLC12A2 SLC7A5 TFF1
